TFAP2A human tf ARCHS4 coexpression
Homo sapiens, Enrichr library ARCHS4 TFs Coexp

Set type: genes whose expression correlates most with the named gene across public RNA-seq samples
Resource: http://amp.pharm.mssm.edu/archs4

Genes (299):
MLANA, DMKN, BSG, SACK1G, BCL9L, KLF5, ITPRIPL2, RIPK4, CD9, SIK1, MLPH, GAS1, SACK1H, SDR9C7, L1CAM, MT-ND6, CELSR2, SLC39A7, FOLR1, PROM2, PPP1R13L, ESRP2, OSMR, SERPINA12, RHOV,
TYRP1, IGSF3, CSTA, EPPK1, S100A14, ACTN4, EMP2, NDFIP2, ANLN, FAM25G, BACE2, KRT77, GPR87, HSPB1, ANXA8, RAC1, ERBB3, NR2F2, TFAP2C, PLXNB2, HOXD8, TNFRSF12A, GANAB, LCE2B, INCENP,
CLUH, SFN, DCT, RHBDF1, ZNF512B, SREBF1, LYPD3, MAP3K6, SACK1B, JUP, BIRC7, MAZ, CNOT12, HDGF, NECTIN4, ITPR3, MICALL1, IRX3, PGLYRP4, GAPDHS, PKP1, FSTL3, ZNF768, TRIP6, SOX10,
DDR1, MELTF, GJA1, WFDC5, DLX4, PRSS56, AVPI1, CABLES1, TOB2, GLTP, RHOD, GATA3, LY6K, CPA4, ZPR1, SEC16A, TP63, HMG20B, LORICRIN, GJB3, C10orf90, BPIFC, MYO1C, KRT17, EPS8L2,
SEMA3F, CDK2, ABCA12, KRT1, CDC50B, AADACL2, CSNK1E, KHSRP, ALDH3B2, PLOD3, LAMB3, NQO1, KAZALD1, CDKN2A, ADAM15, GNG12, FOXK2, FZD6, CLPTM1L, RAI1, CD109, DSTN, PPP1R3D, JAG2, HOXC4,
CERS3, SH3BP4, TIMP2, HOXC10, TMEM45A, TEAD3, SERPINB13, AQP3, NHSL3, CLCA2, STK35, CLDN16, LCE6A, DVL3, C12orf75, SDR16C5, AMOTL2, SH3RF2, IQGAP3, SLC24A5, SDC1, ATN1, SLC38A2, IL20, MTA1,
RP11-1166P10.1, SLC7A5, RP11-989E6.13, ERMP1, RARG, ANKRD52, ANXA8L1, GPR143, TRPM1, CD55, ZNF217, LRFN4, SLC45A2, RP11-241F15.3, TMOD3, TRIM29, SYDE1, IFFO2, KIRREL1, ARHGAP8, EIF4G1, CEP170B, MET, PTGES, DUXAP9,
KLK8, ST6GALNAC2, LRATD2, LY6G6C, DSP, LCE1E, ARHGEF35, CDH1, IRX5, TUFT1, ZNF703, TBC1D16, PTPRF, ENDOU, KRT80, INPPL1, FASN, TSPAN14, BRD2, PLXNA1, EXOC3, ADGRF4, TINCR, FAM167B, RAD23B,
MC1R, AKT1, CDR2L, TYR, PKP3, VTCN1, YTHDF1, CDK16, LTBR, DSG1, TWF1, EVPL, STC2, DAG1, NCCRP1, CAPNS2, CRTAP, CPEB2, CDC42BPG, IER5L, PIP5K1A, CDH3, KCTD15, GJB2, VANGL1,
HOXC13, GPRC5A, COL17A1, PRRC2A, SLC4A2, CELSR1, CDC42BPB, PTPRU, MITF, GALNT2, SLC7A1, RABL6, PTPN14, SERINC2, KCTD3, PMEL, MYBBP1A, CLEC2A, KPLCE, PTGFRN, ASS1, HOXC11, GDF15, RP11-173M1.5, EMP1,
KIF13A, C5orf46, TRIP13, GRHL2, DSC3, GIPC1, CDC42EP1, HOXD10, FOXM1, MAL2, TMEM184A, SNAI2, MYOF, TNS4, CTNNBIP1, COL7A1, TSBP1, UGCG, SERPINB5, ABHD11, LRRC45, SSH3, NECTIN1, SEMA3C, XG,
LAMA5, ZNF750, SACK1C, YAP1, DLG5, KPRP, TMEM132A, LCE1B, LMNB2, HR, IRF6, SCRIB, TANC1, GAN, STK24, LGALS3BP, TACSTD2, FOXC1, LCE1C, PIEZO1, SLC35G3, UBAP2L, TEAD1, JPT2
